Organism: Drosophila melanogaster
Source: Gene Ontology annotations
Aspect: biological process
Evidence codes: IBA biological aspect of ancestor; IEA electronic annotation; ISS sequence or structural similarity

Genes annotated directly (2):
- rswl (roswell): involved in, ISS PMID:27131785
- CG32281 (uncharacterized protein): involved in, ISS; IBA; IEA

GO term: mitochondrial tRNA methylation
The posttranscriptional addition of methyl groups to specific residues in a mitochondrial tRNA molecule.
Identifier: GO:0070901
Parent terms: is a tRNA methylation; is a mitochondrial tRNA modification
